Organism: Homo sapiens
Source: Probes & Drugs

Targets (34):
- ADRA2A (adrenoceptor alpha 2A): biochemical pActivity 6.12; cellular pActivity 5.23
- ADORA2A (adenosine A2a receptor): biochemical pActivity 4.93
- PDE4D (phosphodiesterase 4D): biochemical pActivity 5.39
- REP: biochemical pActivity 5.27
- HTR2B (5-hydroxytryptamine receptor 2B): biochemical pActivity 6.07; cellular pActivity 5.31
- KCNH2 (potassium voltage-gated channel subfamily H member 2): biochemical pActivity 5.79
- KMT2A (lysine methyltransferase 2A): biochemical pActivity 4.82
- DRD3 (dopamine receptor D3): biochemical pActivity 7.86
- NPSR1 (neuropeptide S receptor 1): biochemical pActivity 4.5
- GHSR (growth hormone secretagogue receptor): biochemical pActivity 4.6
- DRD4 (dopamine receptor D4): biochemical pActivity 6.11
- MEN1 (menin 1): biochemical pActivity 4.82
- AVPR2 (arginine vasopressin receptor 2): biochemical pActivity 4.7
- NR1I2 (nuclear receptor subfamily 1 group I member 2): cellular pActivity 5.03
- HTR2C (5-hydroxytryptamine receptor 2C): biochemical pActivity 5.55
- HTR6 (5-hydroxytryptamine receptor 6): biochemical pActivity 6.34
- ABCB11 (ATP binding cassette subfamily B member 11): biochemical pActivity 4.52
- PDE3A (phosphodiesterase 3A): biochemical pActivity 4.96
- HRH1 (histamine receptor H1): antagonist; biochemical pActivity 8.4
- HTR1A (5-hydroxytryptamine receptor 1A): biochemical pActivity 6.31; cellular pActivity 5.85
- DRD2 (dopamine receptor D2): antagonist; biochemical pActivity 8.57; drug target
- DRD1 (dopamine receptor D1): antagonist; biochemical pActivity 7.42; cellular pActivity 6.01
- TACR1 (tachykinin receptor 1): biochemical pActivity 5.42
- HTR2A (5-hydroxytryptamine receptor 2A): antagonist; biochemical pActivity 7.3; cellular pActivity 5.89
- ADRA2B (adrenoceptor alpha 2B): biochemical pActivity 7.11
- KDM4E (lysine demethylase 4E): biochemical pActivity 4.6
- ADRA1A (adrenoceptor alpha 1A): biochemical pActivity 7.41; cellular pActivity 6.51
- HTR3A (5-hydroxytryptamine receptor 3A): biochemical pActivity 5.8
- HTR7 (5-hydroxytryptamine receptor 7): biochemical pActivity 6.59
- OPRK1 (opioid receptor kappa 1): biochemical pActivity 4.94
- NFO: biochemical pActivity 5.2
- ADRA2C (adrenoceptor alpha 2C): biochemical pActivity 5.85
- SLC6A3 (solute carrier family 6 member 3): biochemical pActivity 5.2
- HRH2 (histamine receptor H2): biochemical pActivity 6.84

Compound: thiothixene
